Highly expressed in Smooth muscle cell vascular
Homo sapiens, miEAA, Cellular miRNAome Highly expressed mature

microRNAs (17):
- hsa-miR-182-5p
- hsa-let-7a-5p
- hsa-let-7i-5p
- hsa-miR-10a-5p
- hsa-miR-22-3p
- hsa-miR-26a-5p
- hsa-miR-199a-3p
- hsa-miR-181a-5p
- hsa-miR-378a-3p
- hsa-miR-100-5p
- hsa-miR-92a-3p
- hsa-miR-30a-5p
- hsa-miR-30e-5p
- hsa-miR-27a-3p
- hsa-miR-21-5p
- hsa-let-7f-5p
- hsa-miR-30d-5p
